Organism: Homo sapiens
Source: Enrichr library HuBMAP ASCT plus B augmented w RNAseq Coexpression
Set type: marker genes of a cell type
Resource: https://hubmapconsortium.github.io/ccf-asct-reporter/

Genes (98):
INA NUAK1 LYPD6 RAB3B DCBLD2 NMNAT2 FHOD3 COL11A1 CRH KCTD16 TCEAL7 ETV1 FERMT2 CPT1C GAP43 FMN2 CACNG7 NLGN1 EPHA5 SCHIP1 RGS7 TEAD1 MAP1B TRPC4 PCDH10
MPDZ PURG FIGN DZIP1 TUBB3 MAGEL2 TMEM59L UCHL1 NTM LIFR NXPH2 SMARCA1 FRMPD4 EFNB3 CDH2 FGF2 FLNC RBFOX2 ADAMTS3 MGAT5B DPYSL3 TMEM132A RASSF8 CAP2 SYT1
MTCL1 APLP1 LRCH2 TRAM1L1 DDAH1 SCG2 MMP16 CHN1 SFRP1 NPFFR2 SH2D5 ST6GALNAC5 COL4A2 TGFB2 FAM171B DKK3 GPR37 C11orf87 GABRA5 TMEFF1 ANO4 SPOCK1 GLRB RGS4 GJA1
GPR176 MEIS3 TENM3 AKAP12 PFN2 AMOTL2 SCARA3 GLI2 VAT1L SNAP25 GPR161 EDIL3 CRMP1 KIAA1549L TUSC3 PTN LARP6 PAPPA2 GULP1 BDNF SLC6A15 CACNA2D1 KCNT2

Set: Exc L5 Themis Fgf10 (id:215)
